Moexipril Metabolism Pathway
Homo sapiens, SMPDB, Enrichment Map gene sets

Identifier: SMP0000595

Genes (1):
- ACE (angiotensin I converting enzyme)
